# NAD+ catabolic process

Organism: Sus scrofa
Source: Gene Ontology annotations
Aspect: biological process
Evidence codes: IBA biological aspect of ancestor; IEA electronic annotation; ISS sequence or structural similarity

The chemical reactions and pathways resulting in the breakdown of nicotinamide adenine dinucleotide (NAD+), a coenzyme that interconverts with its reduced form, NADH, in many redox and catabolic reactions.

Genes annotated directly (5):
- NNMT (nicotinamide N-methyltransferase): involved in, IEA
- NUDT12 (nudix hydrolase 12): involved in, IBA; IEA
- NUDT17 (nudix hydrolase 17): involved in, IBA
- PARP14 (poly(ADP-ribose) polymerase family member 14): involved in, IEA
- SARM1 (sterile alpha and TIR motif containing 1): involved in, ISS; IBA

Identifier: GO:0019677
Synonyms: NAD (oxidized) catabolic process; NAD (oxidized) catabolism; NAD (reduced) catabolic process; NAD (reduced) catabolism; NAD breakdown; NAD catabolic process
Parent terms: is a purine nucleotide catabolic process; is a pyridine nucleotide catabolic process; is a NAD+ metabolic process
